GOMF_EUKARYOTIC_INITIATION_FACTOR_EIF2_BINDING
Mus musculus, MSigDB 2026.2.Mm, GO molecular function

eukaryotic initiation factor eIF2 binding

Exact source: GO:0071074

Members (6):
- Eif2ak3 (eukaryotic translation initiation factor 2 alpha kinase 3)
- Eif2ak4 (eukaryotic translation initiation factor 2 alpha kinase 4)
- Eif5 (eukaryotic translation initiation factor 5)
- Nck1 (non-catalytic region of tyrosine kinase adaptor protein 1)
- Ppp1r15a (protein phosphatase 1, regulatory subunit 15A)
- Ppp1r15b (protein phosphatase 1, regulatory subunit 15B)
